embryonic brain development
Danio rerio, Gene Ontology annotations

The process occurring during the embryonic phase whose specific outcome is the progression of the brain over time, from its formation to the mature structure.

Identifier: GO:1990403
Parent terms: is a embryonic organ development
Aspect: biological process
Evidence codes: IBA biological aspect of ancestor; IMP mutant phenotype

Genes annotated directly (2):
- rpl10 (ribosomal protein L10): involved in, IMP PMID:25316788
- tbc1d23 (TBC1 domain family, member 23): involved in, IMP PMID:28823706; IBA
